DPPA3 (developmental pluripotency associated 3)
Homo sapiens, GTRD 20.06

Method: at least one ChIP-seq meta-cluster of the factor in the promoter, -1000 to +100 bp from the transcription start site

Bound genes (29):
PDK3 ROM1 DNAJB4 MT-TF WIZ GLIPR2 SRRM1 SRF STX6 HIC1 AC103591.3 TECR COPS8 CDC42SE2 AC023490.2 ENSG00000263963 RIMS3 RNA5S12 EML3 FAAP24 CEP89 Z92544.2 LINC01915 MT-RNR1 CTDSP2
MTCO3P12 MTND5P11 TRBV13 STK32B
